Jmjd1c (jumonji domain containing 1C)
Mus musculus, RegNetwork

Targets (3):
Pou5f1, Tfcp2l1, Esrrb
